M15.26 Neutrophils
Homo sapiens, BloodGen3 blood transcription modules

Module aggregate: A35
Method: co-expression across 16 blood transcriptome conditions

Genes (38):
- ATP8B4 (ATPase phospholipid transporting 8B4 (putative))
- CDK5RAP2 (CDK5 regulatory subunit associated protein 2)
- CEACAM3 (CEA cell adhesion molecule 3)
- DSE (dermatan sulfate epimerase)
- EGLN1 (egl-9 family hypoxia inducible factor 1)
- FAR2 (fatty acyl-CoA reductase 2)
- FKBP1A (FKBP prolyl isomerase 1A)
- GADD45B (growth arrest and DNA damage inducible beta)
- GDPD3 (glycerophosphodiester phosphodiesterase domain containing 3)
- GPR160 (G protein-coupled receptor 160)
- HPSE (heparanase)
- IDI1 (isopentenyl-diphosphate delta isomerase 1)
- IL1RAP (interleukin 1 receptor accessory protein)
- KLHDC8B (kelch domain containing 8B)
- LBR (lamin B receptor)
- LGALS8 (galectin 8)
- LOC201175
- LOC651143
- LOC654053
- MAEA (macrophage erythroblast attacher, E3 ubiquitin ligase)
- MCL1 (MCL1 apoptosis regulator, BCL2 family member)
- MTF1 (metal regulatory transcription factor 1)
- PDLIM7 (PDZ and LIM domain 7)
- PIK3AP1 (phosphoinositide-3-kinase adaptor protein 1)
- PLAUR (plasminogen activator, urokinase receptor)
- PPP1R12A (protein phosphatase 1 regulatory subunit 12A)
- PREX1 (phosphatidylinositol-3,4,5-trisphosphate dependent Rac exchange factor 1)
- RAB27A (RAB27A, member RAS oncogene family)
- REPS2 (RALBP1 associated Eps domain containing 2)
- RHOT1 (ras homolog family member T1)
- RNASEL (ribonuclease L)
- RP2 (RP2 activator of ARL3 GTPase)
- SIRPB1 (signal regulatory protein beta 1)
- SPOPL (speckle type BTB/POZ protein like)
- TLR4 (toll like receptor 4)
- TPD52L2 (TPD52 like 2)
- TRPM6 (transient receptor potential cation channel subfamily M member 6)
- VASP (vasodilator stimulated phosphoprotein)
